Transcription factor: FOXP1 (forkhead box P1)
Species: Homo sapiens
Database: ChEA3 tissue library, prostate
Content: genes co-expressed with the factor in samples of this tissue

Co-expressed genes (300):
HNRNPA1P54 CNOT6L ZNF397 USP8 YIPF4 NEGR1 PPARA SKIL FBXL18 NEDD9 ZC3H8 SSTR2 ZNF26 ZNF419 TTC28 BMPR1B TRIM13 PCDHGA10 S1PR2 INTS6 BICC1 PLCE1 RP11-38O23.4 MED28 RNF24
GDPGP1 BTBD7P1 HEPACAM HLA-DQA1 SP100 GPR82 TNFSF13B LMOD3 ARID1B TPH1 LRAT SLITRK4 LRP2BP LRRTM2 RIPOR2 LRRC69 PAQR8 NPM1P40 YAF2 DOCK7 ATAD3C RPSAP48 MBD5 HOOK3 KCNJ15
FLVCR1 ABL2 RBM47 POU5F2 INO80D MTND2P2 ZNF493 MPV17L CNNM2 ARL17B LRRN3 CD302 SHPRH UBE2W N4BP2L2 GK5 AC092881.1 RORA RASGEF1B RGPD5 PHC3 RP11-1264N5.1 CFLAR ZNF587B LHFPL5
FAM184B REL WIPF2 MAVS SORBS2 ABI2 ME2 LPP BAZ2B AC092933.4 RUFY3 PBOV1 CA5B EFCAB13 CATSPER2 KIN SPDYA SHOX NEUROD2 NKTR RP4-569D19.5 MPDZ ZBTB20 PSMG4 LRCH3
ZNF814 AAK1 MDM4 GOLM2 CC2D2A MTND1P32 ZNF233 CARINH ZNF333 GCC2 ZFP14 ZNF562 RP11-226E21.4 BBIP1 PLEKHA5 RP11-1023L17.1 TET2 WDR27 MYO9A CFAP44 RP11-44M6.3 FBXL20 PARD3B RGPD6 AC073333.1
THADA ZNF506 ICA1L ANKRD36 TVP23C SPATA6L AL136097.1 FAM221A SLC13A5 TAS2R30 ARL17A SECISBP2 PAPPA SMAD2 ATXN1 PLA2R1 ABCA5 ZNF587 RP11-437B10.1 TCAF2 SLC35E3 FARP1 ELF2 UBN2 TAB3
TSHZ2 AHI1 AGO3 NOTCH2NLA CPLANE1 ZNF891 ATXN3 CCDC125 TNRC6B NPHP3 RBMS3 DPY19L3 ATXN7 RP11-124L9.2 NPIPB4 LRRC37A3 GTF2IRD2 EFHC1 TCF4 PARP8 DIP2C-AS1 AC009060.1 B4GALNT2 HELB ANKLE1
NABP1 TIGD1 CHST12 SMG1 NFIB DNASE1 RP11-188C12.2 REV3L GRK3 AFF1 FAM47E ZNF704 ANKRD44 ALPK1 GOLGA2P5 SPDYE16 SHROOM4 RP11-274B21.1 ITK BRAF NHSL2 ARHGEF38 FGF13 MLLT3 ZNF224
ALG13 FAM241A CARD8 AKR1B15 CBLB BLTP1 CACNA1D CDKL5 RAD54L2 TBCK MOG SLC22A5 SMG1P1 CLEC2D KANSL1L RP11-225N10.3 ZNF292 APOL4 USF3 ERVW-1 MAGI2 FLRT2 ABCA9 CRYBB2P1 CSPG4P12
PDE11A TIAM2 HACD4 MAPK10 ANKRD12 RNF168 PCDHGA8 UTRN PSG2 AMN1 PREX2 NOPCHAP1 SPATA31G1 GPR22 PIEZO2 CLN5 MTCYBP32 KLF8 ZNF431 TNPO1 CNKSR3 ZNF280D ETF1P2 ZNF875 CD226
UNC5C POLR2J3 ZNF662 ABCA6 LDLRAD4 PDE6A AP000347.2 DDX17 CEP68 RP11-347C12.1 ZNF841 GOLGA4 POC1B SLC25A27 GPM6B ZEB2 ZMAT1 CENPC ASPA ENOSF1 CEP43 ZNF667 AL596220.1 TRIM38 CACNB4
CCSER1 SATB1 PBX1 EXOSC6 PFN1P2 KLRD1 KIAA0825 LONRF2 ACSM2B AP1M1 FRMD4A SMARCA2 WTIP ACSM2A NSUN7 TPH2 HSPD1P11 SOX11 HERC2P9 RP11-9J18.1 GPR155 RP11-474L11.5 ZNF445 PIAS2 PXYLP1
